Drug targets in DrugBank (Homo sapiens), target genes, then the drug

ADRA2A, ADRA2C, ADRA2B, PNMT: 7,8-Dichloro-1,2,3,4-tetrahydroisoquinoline
ADRA2A, ADRB1, KCNJ1: Bethanidine
ADRA2A, ADRA2C, ADRA2B: Brimonidine
ADRA2A, ADRB3, ADRA2C, ADRA2B, ADRB1, ADRB2: Celiprolol
ADRA2A: Dexmedetomidine
ADRA2A, HTR2A, HRH1: Esmirtazapine
ADRA2A: Flupirtine
ADRA2A, ADRA2B: Guanabenz
ADRA2A, ADRA2B: Guanfacine
ADRA2A, HTR1A, DRD2, HTR7, HTR2A, ADRA2C: Lurasidone
ADRA2A, DRD2, DDC: Methyldopa
ADRA2A, ADRA2C, NISCH, ADRA2B: Moxonidine
ADRA2A, DRD1, ADRA1B, AR: Periciazine
ADRA2A, DRD1, ADRB1, ADRB2: Phenylpropanolamine
ADRA2A, HTR1A, MAOA: Pirlindole
ADRA2A, ADRA2C: Rilmenidine
ADRA2A, HTR1A: Setiptiline
ADRA2A, ADRA2C, ADRA2B: Tramazoline
ADRA2A, ADRA2C, ADRA2B: Xylazine
ADRA2B, GABRA1, GABRG3: Etomidate
ADRA2C: Amidephrine
ADRA2C: ORM-12741
ADRA2C: Rezatomidine
ADRA2C: Tetrasul
ADRB1: 4-{[(2S)-3-(tert-butylamino)-2-hydroxypropyl]oxy}-3H-indole-2-carbonitrile
ADRB1, ADRB2: Acebutolol
ADRB1: Anisodamine
ADRB1, ADRB2: Atenolol
ADRB1, ADRB2: Befunolol
ADRB1, ADRB2: Betaxolol
ADRB1, ADRB2: Bisoprolol
ADRB1, ADRB2: Bucindolol
ADRB1: Bufuralol
ADRB1, ADRB2: Carteolol
ADRB1, ADRB2: Dichloroisoproterenol
ADRB1: Esmolol
ADRB1, ADRB2: Isoetharine
ADRB1: Levobetaxolol
ADRB1, ADRB2: Levobunolol
ADRB1, ADRB2: Metipranolol
